Organism: Homo sapiens
Source: Harmonizome dataset DisGeNET Gene-Disease Associations
Set type: disease
Association: gene-disease associations curated from genetic association studies
Measurement: genetic association by data aggregation from genome-wide association and other genetic association studies

Genes (10):
VIM, NHS, CTSB, MMP1, CTSL, CRH, CNTRL, PDPN, CDC42EP1, HLA-DRB1

Gene list: Early Inflammatory Arthritis
Link: https://www.disgenet.org/browser/0/1/0/C3899281
